Organism: Homo sapiens
Source: Comparative Toxicogenomics Database

Marker or mechanism genes (11):
- ACE (angiotensin I converting enzyme): PMID 10194187
- TGFB1 (transforming growth factor beta 1): PMID 15750822, 17785866
- TNF (tumor necrosis factor): PMID 12449171, 15127972, 16980557, 8428540
- GCLM (glutamate-cysteine ligase modifier subunit): PMID 16766924
- IL6 (interleukin 6): PMID 8428540
- HLA-DRB1 (major histocompatibility complex, class II, DR beta 1): PMID 16272364, 17927685
- CD28 (CD28 molecule): PMID 12952926
- HLA-DPB1 (major histocompatibility complex, class II, DP beta 1): PMID 11551429, 14662898, 15273960, 17927685, 17956852
- HLA-DPB2 (major histocompatibility complex, class II, DP beta 2 (pseudogene)): PMID 16272364
- IL2RA (interleukin 2 receptor subunit alpha): PMID 8977230
- BTNL2 (butyrophilin like 2): PMID 17927685

Disease: Berylliosis
Identifier: MESH:D001607
